Immunoglobulin Genes Transcriptional Activation
Homo sapiens, Enrichr library Elsevier Pathway Collection

Set type: genes taking part in a curated pathway
Resource: http://www.transgene.ru/disease-pathways/

Genes (15):
- ADAM17 (ADAM metallopeptidase domain 17)
- GATA2 (GATA binding protein 2)
- IL13 (interleukin 13)
- IL13RA1 (interleukin 13 receptor subunit alpha 1)
- IL21 (interleukin 21)
- IL21R (interleukin 21 receptor)
- JAK1 (Janus kinase 1)
- JAK2 (Janus kinase 2)
- NOTCH1 (notch receptor 1)
- PAX5 (paired box 5)
- POU2AF1 (POU class 2 homeobox associating factor 1)
- POU2F2 (POU class 2 homeobox 2)
- SPI1 (Spi-1 proto-oncogene)
- STAT5A (signal transducer and activator of transcription 5A)
- STAT5B (signal transducer and activator of transcription 5B)
